Micromonospora megalomicea subsp. nigra: curated Gene Ontology annotations
Source: UniProt-GOA
Evidence codes: IDA direct assay; ISS sequence or structural similarity

pyridoxal phosphate binding (molecular function, GO:0030170)
- megDII (dTDP-3-amino-3,4,6-trideoxy-alpha-D-glucose transaminase): enables, ISS

transaminase activity (molecular function, GO:0008483)
- megDII: enables, IDA PMID:20418422

macrolide biosynthetic process (biological process, GO:0033068)
- megDII: involved in, IDA PMID:20418422
